abnormal cerebral cortex pyramidal cell morphology
Mus musculus (genes given as human orthologs), Harmonizome dataset MPO Gene-Phenotype Associations

any structural anomaly of the projection neurons in the pyramidal cell layer of the cerebral cortex (Mammalian Phenotype Ontology, MP_0009969)

Link: http://www.informatics.jax.org/searches/Phat.cgi?id=MP:0009969
Set type: phenotype
Association: gene-phenotype associations from phenotyping studies of knockout mice
Measurement: association by various assays depending on phenotype

Genes (25):
ABI2 ABL2 BRAF CDK5R1 CHL1 CHRNA7 CLCN3 CLCN7 CNTN6 DYRK1A EPG5 FGF2 FOXG1 GM2A JAM3 KALRN KAT6B KIF14 MANBA MAPK8IP3 OTC PCMT1 PTPRA SEMA3A TUBA1A
